Organism: Rattus norvegicus
Source: miEAA, miRWalk GO mature

microRNAs (8):
- rno-let-7d-5p
- rno-miR-124-3p
- rno-miR-132-3p
- rno-miR-134-5p
- rno-miR-21-5p
- rno-miR-34a-5p
- rno-miR-376b-5p
- rno-miR-494-3p

microRNA set: GO0007611 learning or memory
